Gene set: Papillon Lefevre syndrome
Species: Homo sapiens
Database: Enrichr library Rare Diseases AutoRIF Gene Lists
Set type: genes associated with a disease
Resource: https://amp.pharm.mssm.edu/geneshot/

Genes (80):
ADA, ADM, ALCAM, ASL, BAD, CARD9, CCL3, CCL4, CCS, CD14, CD19, CD2, CD28, CD34, CD4, CD40, CD5, COIL, COL1A1, COL1A2, CTSC, CTSG, CXCL10, CXCL8, DKK1,
DOCK8, DPYS, DSPP, ELANE, FAS, FAU, FPR2, GPI, GZMA, GZMB, HLA-DQA1, HLA-DQB1, HLA-DRA, HLA-DRB1, HP, HS3ST3B1, IL10, KLF4, KRT10, KY, LAT, MAL, MALT1, MARCO, MBTPS2,
MICA, MIP, MPO, MYC, NAF1, NLRP3, NPY1R, NPY5R, NT5E, OMP, PALM, POU5F1, PTER, SCD, SNAP29, SOX14, SOX2, SPINK5, SQSTM1, SRI, STAT1, STAT3, TCF3, TFAP2A, TFAP2C,
TNF, TRPV3, TTPA, TYR, UBC
